GO term: epithelial to mesenchymal transition involved in endocardial cushion formation
Species: Gallus gallus
Database: Gene Ontology annotations
Description: A transition where a cardiac epithelial cell loses apical/basolateral polarity, severs intercellular adhesive junctions, degrades basement membrane components and becomes a migratory mesenchymal cell that will contribute to the formation of the endocardial cushion.
Identifier: GO:0003198
Parent terms: is a cardiac epithelial to mesenchymal transition; part of endocardial cushion formation
Aspect: biological process
Evidence codes: IEA electronic annotation; TAS traceable author statement

Genes annotated directly (4):
- TGFB3 (transforming growth factor beta 3): involved in, TAS PMID:18461597
- TGFB2 (transforming growth factor beta 2): involved in, TAS PMID:18461597
- RBPJ (recombination signal binding protein for immunoglobulin kappa J region): involved in, IEA
- NOTCH1 (notch 1): involved in, IEA
